Gene list: cell cortex part (GO:0044448)
Species: Caenorhabditis elegans
Database: WormEnrichr library Coexpression Predicted GO Cellular Component 2018
Set type: genes predicted for the term from their co-expression with genes already linked to it

Genes (155):
tsp-12, gpd-4, cdd-2, cni-1, F25G6.8, tdpt-1, bir-1, mrg-1, lin-54, sftb-6, tiar-1, sup-17, ccnk-1, par-5, wip-1, snr-4, lsm-1, pmlr-1, bud-31, rad-51, mel-26, tag-321, chk-1, htz-1, pbs-2,
dhfr-1, arl-8, wee-1.3, glb-26, bath-41, blos-4, mex-1, xpo-2, gpd-1, rpt-5, cyb-2.2, Y57E12AL.6, pos-1, brc-1, rpn-6.1, rnf-5, ceh-38, rab-6.1, plk-1, pal-1, cutc-1, elof-1, cks-1, cchl-1, wdr-4,
evl-18, mdt-10, pie-1, C27H6.8, neg-1, ubc-13, ska-1, pqn-51, otub-1, mex-6, psf-1, snr-6, his-74, dlc-1, nfyb-1, ufm-1, mif-3, rfc-3, hel-1, dpy-30, pigc-1, blos-1, ced-9, sand-1, taf-10,
dvc-1, cebp-2, rpb-6, mex-5, nse-1, prel-1, knl-3, dss-1, dnc-6, sas-6, T01C3.2, mei-2, pbs-6, T13F2.2, lin-37, daf-18, pbs-7, cyb-1, snr-1, mog-3, pbs-4, T03F1.12, spcs-2, sip-1, snu-13,
rpb-7, eelo-1, pas-1, prx-14, rpt-1, mvb-12, exos-2, csc-1, spn-4, ccz-1, rbx-1, plp-1, W09G3.8, fsn-1, ssup-72, mxl-1, C01G5.5, spr-2, snpn-1, chaf-1, gld-3, rsp-6, tbp-1, oma-2, pas-6,
oma-1, hxk-1, air-1, sut-6, pig-1, taf-13, kin-10, rsp-4, ran-1, ZK856.11, rnp-8, tdpo-1, rpt-4, cdc-25.1, hop-1, num-1, raga-1, snpc-1.2, mei-1, act-2, ubc-20, orc-2, zipt-11, cyb-2.1, adbp-1,
ubc-9, rpb-5, C24D10.6, meg-1, dscc-1
